Gene set: MP_DECREASED_SYSTEMIC_ARTERIAL_DIASTOLIC_BLOOD_PRESSURE
Species: Mus musculus
Database: MSigDB 2026.2.Mm, Mammalian Phenotype Ontology
Description: abnormal decrease in the pressure in the arteries between heart beats when the heart is relaxed
Exact source: MP:0006263

Members (9):
Agt, Calca, Cnnm2, Cyp19a1, Or51e1, Ren1, Rgs5, Stk39, Wrn
